Organism: Mus musculus
Source: Gene Ontology annotations
Aspect: biological process
Evidence codes: ISO sequence orthology

Genes annotated directly (1):
- Pax6 (paired box 6): involved in, ISO

GO term: positive regulation of glutamatergic neuron differentiation
Any process that activates or increases the frequency, rate or extent of glutamatergic neuron differentiation.
Identifier: GO:0120008
Parent terms: is a positive regulation of neuron differentiation; is a regulation of glutamatergic neuron differentiation
Regulates: positively regulates glutamatergic neuron differentiation
